Disease: Ovarian Mucinous Adenocarcinoma
Species: Homo sapiens
Database: DisGeNET, all sources
UMLS: C1335167
Class: Neoplastic Process

Score 0.3 or more (31):
DAPK3, EPHB6, ERBB3, MTOR, HCK, MATK, MYLK, ROR1, CDK14, RPS6KB2, RYK, TTN, TRRAP, ULK1, CDKL2, MAP3K14, LMTK1, MELK, TNK2, SPEG, MAST2, RPS6KC1, NRBP1, MYO3A, SNRK,
WNK4, ALPK1, LRRK2, NEK10, SBK1, WEE2

Score 0.1 to 0.3 (6):
HOXD3 PAX8 MRPS22 HAGLR PAX8-AS1 HAGLROS

Score below 0.1, mostly text-mined (8):
CDX2, ALK, CD44, KRAS, ABCB1, TP53, TBC1D9, IMP3
